# resistance to chemicals: decreased (cetylpyridinium chloride)

Organism: Saccharomyces cerevisiae S288C
Source: Saccharomyces Genome Database phenotype annotations

Genes whose perturbation gives this phenotype (71):
- ABP1 (Abp1p): overexpression, systematic mutation set, exacerbates toxicity PMID:27693355
- AFT1 (DNA-binding transcription factor AFT1): overexpression, systematic mutation set, exacerbates toxicity PMID:27693355
- ALG1 (chitobiosyldiphosphodolichol beta-1,4 mannosyltransferase): overexpression, systematic mutation set, exacerbates toxicity PMID:27693355
- AQY1 (Aqy1p): overexpression, systematic mutation set, exacerbates toxicity PMID:27693355
- ARK1 (serine/threonine protein kinase ARK1): overexpression, systematic mutation set, exacerbates toxicity PMID:27693355
- BBP1 (Bbp1p): overexpression, systematic mutation set, exacerbates toxicity PMID:27693355
- BEM3 (GTPase-activating protein BEM3): overexpression, systematic mutation set, exacerbates toxicity PMID:27693355
- BIM1 (microtubule-binding protein BIM1): overexpression, systematic mutation set, exacerbates toxicity PMID:27693355
- CIP1 (Cip1p): overexpression, systematic mutation set, exacerbates toxicity PMID:27693355
- COM2 (Com2p): overexpression, systematic mutation set, exacerbates toxicity PMID:27693355
- CYM1 (pitrilysin family metalloprotease): overexpression, systematic mutation set, exacerbates toxicity PMID:27693355
- DMA1 (ubiquitin-conjugating protein DMA1): overexpression, systematic mutation set, exacerbates toxicity PMID:27693355
- DSF1 (mannitol dehydrogenase DSF1): overexpression, systematic mutation set, exacerbates toxicity PMID:27693355
- DTR1 (Dtr1p): overexpression, systematic mutation set, exacerbates toxicity PMID:27693355
- ECM22 (Ecm22p): overexpression, systematic mutation set, exacerbates toxicity PMID:27693355
- ELP3 (Elongator subunit ELP3): overexpression, systematic mutation set, exacerbates toxicity PMID:27693355
- ESL2 (Esl2p): overexpression, systematic mutation set, exacerbates toxicity PMID:27693355
- FHL1 (Fhl1p): overexpression, systematic mutation set, exacerbates toxicity PMID:27693355
- GAL4 (galactose-responsive transcription factor GAL4): overexpression, systematic mutation set, exacerbates toxicity PMID:27693355
- GIP3 (protein phosphatase regulator GIP3): overexpression, systematic mutation set, exacerbates toxicity PMID:27693355
- GIP4 (protein phosphatase regulator GIP4): overexpression, systematic mutation set, exacerbates toxicity PMID:27693355
- HCS1 (ATP-dependent 5'-3' DNA helicase HCS1): overexpression, systematic mutation set, exacerbates toxicity PMID:27693355
- HEH2 (Heh2p): overexpression, systematic mutation set, exacerbates toxicity PMID:27693355
- HRP1 (Hrp1p): overexpression, systematic mutation set, exacerbates toxicity PMID:27693355
- INM1 (inositol monophosphate 1-phosphatase INM1): overexpression, systematic mutation set, exacerbates toxicity PMID:27693355
- KAP95 (karyopherin beta): overexpression, systematic mutation set, exacerbates toxicity PMID:27693355
- KHA1 (Kha1p): overexpression, systematic mutation set, exacerbates toxicity PMID:27693355
- KIP3 (tubulin-dependent ATPase KIP3): overexpression, systematic mutation set, exacerbates toxicity PMID:27693355
- MET8 (bifunctional precorrin-2 dehydrogenase/sirohydrochlorin ferrochelatase MET8): overexpression, systematic mutation set, exacerbates toxicity PMID:27693355
- MHP1 (Mhp1p): overexpression, systematic mutation set, exacerbates toxicity PMID:27693355
- MNL2 (putative mannosidase MNL2): overexpression, systematic mutation set, exacerbates toxicity PMID:27693355
- MRN1 (Mrn1p): overexpression, systematic mutation set, exacerbates toxicity PMID:27693355
- MRS4 (Fe(2+) transporter): overexpression, systematic mutation set, exacerbates toxicity PMID:27693355
- MSB1 (Msb1p): overexpression, systematic mutation set, exacerbates toxicity PMID:27693355
- MST1 (threonine--tRNA ligase MST1): overexpression, systematic mutation set, exacerbates toxicity PMID:27693355
- MTC6 (Mtc6p): overexpression, systematic mutation set, exacerbates toxicity PMID:27693355
- NAB3 (Nab3p): overexpression, systematic mutation set, exacerbates toxicity PMID:27693355
- NFI1 (SUMO ligase NFI1): overexpression, systematic mutation set, exacerbates toxicity PMID:27693355
- NGR1 (Ngr1p): overexpression, systematic mutation set, exacerbates toxicity PMID:27693355
- PAU17 (seripauperin PAU17): overexpression, systematic mutation set, exacerbates toxicity PMID:27693355
- PDE2 (3',5'-cyclic-nucleotide phosphodiesterase PDE2): overexpression, systematic mutation set, exacerbates toxicity PMID:27693355
- PES4 (Pes4p): overexpression, systematic mutation set, exacerbates toxicity PMID:27693355
- PFU1 (Pfu1p): overexpression, systematic mutation set, exacerbates toxicity PMID:27693355
- PPZ2 (salt homeostasis regulator): overexpression, systematic mutation set, exacerbates toxicity PMID:27693355
- PSP1 (Psp1p): overexpression, systematic mutation set, exacerbates toxicity PMID:27693355
- RPH1 (Rph1p): overexpression, systematic mutation set, exacerbates toxicity PMID:27693355
- RSP5 (NEDD4 family E3 ubiquitin-protein ligase): overexpression, systematic mutation set, exacerbates toxicity PMID:27693355
- SDT1 (nucleotidase): overexpression, systematic mutation set, exacerbates toxicity PMID:27693355
- SKI6 (exosome non-catalytic core subunit SKI6): overexpression, systematic mutation set, exacerbates toxicity PMID:27693355
- SKN7 (kinase-regulated stress-responsive transcription factor SKN7): overexpression, systematic mutation set, exacerbates toxicity PMID:27693355
- SKO1 (Sko1p): overexpression, systematic mutation set, exacerbates toxicity PMID:27693355
- SKP2 (putative SCF ubiquitin ligase complex subunit SKP2): overexpression, systematic mutation set, exacerbates toxicity PMID:27693355
- SLM1 (phosphatidylinositol 4,5-bisphosphate-binding protein): overexpression, systematic mutation set, exacerbates toxicity PMID:27693355
- SLM2 (phosphatidylinositol 4,5-bisphosphate-binding protein): overexpression, systematic mutation set, exacerbates toxicity PMID:27693355
- SMP1 (Smp1p): overexpression, systematic mutation set, exacerbates toxicity PMID:27693355
- SPC110 (Spc110p): overexpression, systematic mutation set, exacerbates toxicity PMID:27693355
- SPO23 (Spo23p): overexpression, systematic mutation set, exacerbates toxicity PMID:27693355
- SPS22 (Sps22p): overexpression, systematic mutation set, exacerbates toxicity PMID:27693355
- SRL3 (DNA-binding protein SRL3): overexpression, systematic mutation set, exacerbates toxicity PMID:27693355
- SSD1 (mRNA-binding translational repressor SSD1): overexpression, systematic mutation set, exacerbates toxicity PMID:27693355
- STE12 (homeodomain family transcription factor STE12): overexpression, systematic mutation set, exacerbates toxicity PMID:27693355
- STP2 (Stp2p): overexpression, systematic mutation set, exacerbates toxicity PMID:27693355
- TFC6 (transcription factor TFIIIC subunit TFC6): overexpression, systematic mutation set, exacerbates toxicity PMID:27693355
- TIF4631 (translation initiation factor eIF4G): overexpression, systematic mutation set, exacerbates toxicity PMID:27693355
- TOD6 (Tod6p): overexpression, systematic mutation set, exacerbates toxicity PMID:27693355
- TPK3 (cAMP-dependent protein kinase catalytic subunit TPK3): overexpression, systematic mutation set, exacerbates toxicity PMID:27693355
- TRE1 (Tre1p): overexpression, systematic mutation set, exacerbates toxicity PMID:27693355
- WHI4 (Whi4p): overexpression, systematic mutation set, exacerbates toxicity PMID:27693355
- YDR124W (uncharacterized protein): overexpression, systematic mutation set, exacerbates toxicity PMID:27693355
- YOL085C (uncharacterized protein): overexpression, systematic mutation set, exacerbates toxicity PMID:27693355
- YOX1 (Yox1p): overexpression, systematic mutation set, exacerbates toxicity PMID:27693355

Parent terms: is a resistance to chemicals: decreased
